Organism: Dictyostelium discoideum
Source: Gene Ontology annotations
Aspect: biological process
Evidence codes: IEA electronic annotation

Genes annotated directly: involved in, IEA (6):
DDB_G0272636, DDB_G0274069, mcfI, mcfM, mcfW, rimA

Further genes annotated to more specific terms (7):
- abcB3 (ABC transporter B family protein)
- ancA (ADP/ATP translocase)
- mcfQ (mitochondrial substrate carrier family protein)
- mcfB (EF-hand domain-containing protein)
- mcfA (mitochondrial substrate carrier family protein)
- DDB_G0269602 (hypothetical protein)
- mcfV (mitochondrial substrate carrier family protein)

GO term: nucleotide transport
The directed movement of a nucleotide, any compound consisting of a nucleoside that is esterified with (ortho)phosphate, into, out of or within a cell.
Identifier: GO:0006862
Parent terms: is a organophosphate ester transport; is a nucleobase-containing compound transport
Child terms with annotated genes: pyrimidine nucleotide transport (1); purine nucleotide transport (8); FAD transport (5); cyclic nucleotide transport (1); nucleotide transmembrane transport (9)
